Gene set: GOBP_REGULATION_OF_MRNA_3_END_PROCESSING
Species: Homo sapiens
Database: MSigDB 2026.2.Hs, GO biological process
Description: regulation of mRNA 3'-end processing
Exact source: GO:0031440

Members (15):
- AHCYL1 (adenosylhomocysteinase like 1)
- BARD1 (BRCA1 associated RING domain 1)
- CCNB1 (cyclin B1)
- CDC73 (cell division cycle 73)
- CDK9 (cyclin dependent kinase 9)
- CLP1 (cleavage factor polyribonucleotide kinase subunit 1)
- CPEB1 (cytoplasmic polyadenylation element binding protein 1)
- CSTF1 (cleavage stimulation factor subunit 1)
- CSTF2 (cleavage stimulation factor subunit 2)
- CSTF3 (cleavage stimulation factor subunit 3)
- DHX36 (DEAH-box helicase 36)
- NCBP1 (nuclear cap binding protein subunit 1)
- NCBP2 (nuclear cap binding protein subunit 2)
- PCF11 (PCF11 cleavage and polyadenylation factor subunit)
- ZFP36L1 (ZFP36 like 1 zinc finger CCCH-type)
